methylenetetrahydrofolate dehydrogenase (NADP+) activity
Saccharomyces cerevisiae S288C, Gene Ontology annotations

Catalysis of the reaction: (6R)-5,10-methylene-5,6,7,8-tetrahydrofolate + NADP+ = (6R)-5,10-methenyltetrahydrofolate + NADPH.

Identifier: GO:0004488
Parent terms: is a oxidoreductase activity, acting on the CH-NH group of donors, NAD or NADP as acceptor
Aspect: molecular function
Evidence codes: EXP inferred from experiment; IBA biological aspect of ancestor; IDA direct assay; IEA electronic annotation; IMP mutant phenotype; RCA reviewed computational analysis

Genes annotated directly (3):
- MTD1 (methylenetetrahydrofolate dehydrogenase (NAD(+))): enables, IEA
- ADE3 (trifunctional formate-tetrahydrofolate ligase/methenyltetrahydrofolate cyclohydrolase/methylenetetrahydrofolate dehydrogenase ADE3): enables, EXP PMID:3514599; IMP PMID:8464869; IEA; IBA; 1 more
- MIS1 (trifunctional formate-tetrahydrofolate ligase/methenyltetrahydrofolate cyclohydrolase/methylenetetrahydrofolate dehydrogenase MIS1): enables, IDA PMID:3528153; IEA; IBA; RCA (part of folic acid metabolic process; occurs in cytosol; has input 5,10-methylenetetrahydrofolic acid; has input NADP(3-); has output 5,10-methylenetetrahydrofolic acid)
